Organism: Homo sapiens
Source: Enrichr library GO Biological Process 2026
Set type: genes annotated to a Gene Ontology biological process
Resource: http://www.geneontology.org/

Genes (37):
- ACMSD (aminocarboxymuconate semialdehyde decarboxylase)
- ADIPOQ (adiponectin, C1Q and collagen domain containing)
- AMDHD2 (amidohydrolase domain containing 2)
- ATCAY (ATCAY kinesin light chain interacting caytaxin)
- ATP2B4 (ATPase plasma membrane Ca2+ transporting 4)
- C1QTNF12 (C1q and TNF related 12)
- C1QTNF3 (C1q and TNF related 3)
- CLK2 (CDC like kinase 2)
- CRY1 (cryptochrome circadian regulator 1)
- DKKL1 (dickkopf like acrosomal protein 1)
- EP300 (EP300 lysine acetyltransferase)
- ERFE (erythroferrone)
- FANCD2OS (FANCD2 opposite strand)
- FGF19 (fibroblast growth factor 19)
- GCK (glucokinase)
- GLS (glutaminase)
- INS (insulin)
- KAT2A (lysine acetyltransferase 2A)
- MST1 (macrophage stimulating 1)
- MTCL2 (microtubule crosslinking factor 2)
- NCOR1 (nuclear receptor corepressor 1)
- NR0B1 (nuclear receptor subfamily 0 group B member 1)
- PGP (phosphoglycolate phosphatase)
- PROX1 (prospero homeobox 1)
- SIK1 (salt inducible kinase 1)
- SIRT6 (sirtuin 6)
- SLC22A13 (solute carrier family 22 member 13)
- UGT1A1 (UDP glucuronosyltransferase family 1 member A1)
- UGT1A10 (UDP glucuronosyltransferase family 1 member A10)
- UGT1A3 (UDP glucuronosyltransferase family 1 member A3)
- UGT1A4 (UDP glucuronosyltransferase family 1 member A4)
- UGT1A6 (UDP glucuronosyltransferase family 1 member A6)
- UGT1A7 (UDP glucuronosyltransferase family 1 member A7)
- UGT1A8 (UDP glucuronosyltransferase family 1 member A8)
- UGT1A9 (UDP glucuronosyltransferase family 1 member A9)
- USP7 (ubiquitin specific peptidase 7)
- WNT4 (Wnt family member 4)

Gene list: Negative Regulation of Small Molecule Metabolic Process (GO:0062014)
